microRNA set: positive regulation of myeloid cell apoptotic process
Species: Homo sapiens
Database: miEAA, miRPathDB GO Biological process mature

microRNAs (2):
hsa-miR-125b-5p hsa-miR-199a-5p
